rhizomelic chondrodysplasia punctata type 2
Rattus norvegicus, Rat Genome Database disease ontology annotations

A rhizomelic chondrodysplasia punctata that has material basis in autosomal recessive inheritance of homozygous or compound heterozygous mutation in the GNPAT gene on chromosome 1q42.2.

Identifier: DOID:0110852
Synonyms: Chondrodysplasia punctata, rhizomelic, due to DHAPAT deficiency; Chondrodysplasia Punctata, Rhizomelic, Due To Dihydroxyacetonephosphate Acyltransferase Deficiency; DHAPAT deficiency; Dihydroxyacetonephosphate acyltransferase deficiency; Glyceronephosphate acyltransferase deficiency; Glyceronephosphate O-Acyltransferase Deficiency
Parent terms: is a rhizomelic chondrodysplasia punctata
Evidence codes: ISO sequence orthology; ISS sequence or structural similarity

Genes annotated directly (1):
- Gnpat (glyceronephosphate O-acyltransferase): ISO from CTD; ISO from OMIM; ISO from ClinVar PMID:11152660; 1 more
